Organism: Candidozyma auris
Source: Gene Ontology annotations
Aspect: molecular function
Evidence codes: IEA electronic annotation

Genes annotated directly (1):
- CJI97_003705: enables, IEA

GO term: pyruvate kinase activity
Catalysis of the reaction: ADP + H+ + phosphoenolpyruvate = ATP + pyruvate.
Identifier: GO:0004743
Parent terms: is a phosphotransferase activity, alcohol group as acceptor
